protein localization to cell cortex of cell tip
Candida albicans SC5314, Gene Ontology annotations

A process in which a protein is transported to, or maintained in, the cell cortex of the cell tip.

Identifier: GO:1990896
Parent terms: is a protein localization to cell cortex; is a protein localization to cell tip
Aspect: biological process
Evidence codes: IEA electronic annotation

Genes annotated directly (2):
- YPT31 (Rab family GTPase): acts upstream of or within, IEA
- MYO2 (myosin 2): acts upstream of or within, IEA
